Gene list: CDC73
Species: Homo sapiens
Database: Harmonizome dataset Pathway Commons Protein-Protein Interactions
Description: cell division cycle 73. This gene encodes a tumor suppressor that is involved in transcriptional and post-transcriptional control pathways. The protein is a component of the the PAF protein complex, which associates with the RNA polymerase II subunit POLR2A and with a histone methyltransferase complex. This protein appears to facilitate the association of 3' mRNA processing factors with actively-transcribed chromatin. Mutations in this gene have been linked to hyperparathyroidism-jaw tumor syndrome, familial isolated hyperparathyroidism, and parathyroid carcinoma. [provided by RefSeq, Jul 2009] (NCBI Entrez Gene Database, 79577)
Link: http://www.ncbi.nlm.nih.gov/gene/79577
Set type: interacting protein
Association: protein-protein associations from low-throughput or high-throughput protein-protein interaction data
Measurement: association by data aggregation

Genes (925):
AARS1, ABAT, ABCF1, ABCF3, ACAA1, ACAD9, ACIN1, ACLY, ACO2, ACTA2, ACTB, ACTC1, ACTL6A, ACTN1, ACTN4, ACTR1A, ACTR2, ADNP, AFG2A, AFG2B, AGO1, AHNAK, AKAP8, ALDOA, ALDOC,
ANAPC1, ANAPC2, ANAPC7, ANLN, ANP32A, ANP32B, ANXA11, ANXA2, ANXA6, ANXA7, AP1B1, AP3B1, AP3D1, APBB1IP, APEX1, API5, AQR, ARAP1, ARCN1, ARF1, ARF4, ARF5, ARFGEF2, ARFIP1, ARGLU1,
ARHGAP1, ARHGEF1, ARHGEF2, ARID1A, ARPC4, ASH2L, ASNS, ATIC, ATM, ATP2A2, ATP5F1B, ATR, ATRX, AURKA, AURKB, BABAM1, BAZ1A, BCAS2, BCL7C, BCL9, BCL9L, BCLAF1, BID, BLM, BRD2,
BRD4, BRD7, BRD8, BRIX1, BTAF1, BUB1, BUB1B, BUB3, BZW1, BZW2, CAD, CAND1, CAPG, CAPZA1, CARD10, CCNB1, CCNT1, CCT2, CCT3, CCT4, CCT5, CCT6A, CCT7, CCT8, CDC16,
CDC20, CDC23, CDC27, CDC5L, CDK1, CDK12, CDK2, CDK3, CDK5, CDK9, CDKN2AIP, CEP70, CFL1, CHD1, CHD1L, CHD3, CHD4, CHD7, CHD8, CHEK1, CHERP, CHUK, CIAO1, CKAP5, CLASP1,
CLIC1, CLINT1, CLP1, CLTC, CLTCL1, CNDP2, CNOT1, CNOT10, CNOT12, CNOT3, COG3, COPA, COPB1, COPB2, COPG1, COPG2, COPS3, COPS5, COPS6, CPNE3, CPSF1, CPSF2, CPSF3, CPSF4, CPSF7,
CS, CSE1L, CSK, CSTF2, CSTF3, CTNNA1, CTNNB1, CTNND1, CTR9, CTSD, CTTN, CUL1, CUL3, CWC15, DAGLB, DCPH1, DCTN1, DCTN2, DDAH2, DDB1, DDX1, DDX17, DDX19A, DDX19B, DDX21,
DDX23, DDX39A, DDX39B, DDX3X, DDX41, DDX42, DDX46, DDX47, DDX5, DDX6, DEPDC7, DHX15, DHX29, DHX8, DHX9, DIAPH1, DIAPH3, DIDO1, DMAP1, DNAJA1, DNAJC13, DNM1L, DNM2, DNMT3A, DNMT3B,
DOCK1, DOCK2, DOCK5, DOCK8, DPF2, DRG1, DSP, DTD1, DTYMK, DYNC1H1, DYNC1LI1, DYNC1LI2, EBNA1BP2, ECPAS, ECT2, EDC4, EEF1A1, EEF1A2, EEF1G, EEF2, EEFSEC, EFTUD2, EHD1, EHD4, EHMT1,
EIF2B4, EIF2D, EIF2S1, EIF2S2, EIF2S3, EIF3B, EIF3D, EIF3E, EIF3G, EIF3H, EIF3I, EIF3L, EIF4A1, EIF4A2, EIF4A3, EIF4G2, EIF4G3, EIF5B, ELAVL1, ELF2, ELP1, ENAH, ENO1, EPB41L3, EPPK1,
EPS8L2, ERAL1, ERCC1, ERCC6L, ESYT1, ETF1, ETFA, ETV6, EWSR1, EXOC1, EXOC2, EXOC3, EXOC4, EXOC5, EXOC7, EXOSC10, EXOSC6, EZR, FAF1, FANCD2, FANCI, FASN, FEN1, FERMT1, FERMT2,
FHOD1, FIP1L1, FIS1, FKBP1A, FLNA, FLNB, FUBP1, FUS, FYTTD1, G3BP2, G6PD, GANAB, GAPDH, GARS1, GATAD2A, GATAD2B, GC, GCN1, GEMIN4, GEMIN6, GMPS, GNA14, GNAS, GNB3, GOLGB1,
GOT1, GPI, GPRASP2, GPS2, GSDME, GSN, GSPT1, GTF2F1, GTF2I, GTF3C1, GTF3C2, GTF3C3, GTF3C4, GTF3C5, GTPBP1, GTPBP4, GULP1, H3C2, HADHA, HADHB, HAP1, HAUS7, HBS1L, HDAC1, HDAC2,
HDHD5, HDLBP, HEBP2, HELLS, HIC2, HIP1R, HIRA, HLTF, HNRNPA0, HNRNPA1, HNRNPA2B1, HNRNPA3, HNRNPAB, HNRNPC, HNRNPD, HNRNPF, HNRNPH1, HNRNPK, HNRNPM, HNRNPR, HNRNPU, HSF2BP, HSP90AA1, HSP90AB1, HSP90B1,
HSPA12A, HSPA1B, HSPA4, HSPA5, HSPA6, HSPA8, HSPA9, HSPB1, HSPD1, HSPE1, HSPH1, HTATSF1, HUWE1, HYOU1, IDH1, IDH2, IK, ILF2, ILF3, ILK, INPP4B, INTS1, INTS12, INTS13, INTS3,
INTS6, INTS8, IPO5, IPO7, IPO9, IQGAP1, ITFG1, ITPK1, JUP, KANSL1, KCNH2, KDM1A, KHDRBS1, KIAA1549, KIDINS220, KIF11, KIF21A, KIF27, KIF2C, KIF4A, KIFBP, KMT2A, KMT2C, KMT2D, KNL1,
KPNA1, KPNA2, KPNB1, KRT10, KRT18, KRT19, KRT77, KRT8, KTI12, KYNU, LAS1L, LDHA, LDLRAP1, LENG9, LEO1, LIMS1, LMNA, LMO7, LRRC1, LRRC40, LRRC47, LRWD1, LUC7L2, MACF1, MAD1L1,
MAGED2, MAGEE2, MAP2K2, MAP2K3, MAP2K4, MAP2K7, MAP7, MARK2, MATR3, MBD3, MCM3AP, MCM5, MDH2, MDN1, MED12, MED12L, MED14, MED16, MED4, MELK, MEPCE, METTL13, MLH1, MLKL, MLLT1,
MOGS, MORF4L1, MORF4L2, MPP2, MRE11, MSH2, MSH6, MTA2, MTA3, MTHFD1, MTREX, MVP, MYBBP1A, MYH10, MYH14, MYH9, MYL12A, MYO15B, NACA, NACC1, NAT10, NBN, NCAPD2, NCAPG, NCAPH,
NCOR1, NCOR2, NDC80, NELFB, NELFCD, NF1, NFIC, NFKB2, NHERF1, NIBAN2, NIF3L1, NIPBL, NME1, NME2, NOLC1, NONO, NOP56, NPEPPS, NPM1, NR2C2, NR2F2, NR2F6, NRG1, NSDHL, NSF,
NSUN5, NUCLEOLIN, NUDC, NUDT21, NUF2, NUMA1, NUP107, NUP153, NUP155, NUP37, NUP93, NUP98, OLA1, OPA1, ORC2, ORC3, OTUB1, OXSR1, P4HB, PABPC1, PABPN1, PAF1, PAK1, PAK4, PARP1,
PARP4, PARVA, PARVB, PAXIP1, PBRM1, PCBP1, PCBP2, PCF11, PCK2, PCNT, PDCD6IP, PDIA3, PDIA4, PDLIM7, PELO, PELP1, PEX2, PFDN2, PFKL, PFKM, PFKP, PFN1, PGK1, PGM2, PHGDH,
PICALM, PIK3R4, PITHD1, PKLR, PKM, PKN2, PKP3, PLCB3, PLEC, PLK1, PLRG1, PNN, POGZ, POLD1, POLE, POLR1C, POLR2A, POLR2E, POLR3D, POLR3E, PPFIA1, PPM1D, PPP1CA, PPP2R1A, PPP2R1B,
PPP2R2D, PRCC, PRDX1, PRDX2, PRDX3, PRDX6, PRKAG1, PRKAR2A, PRKDC, PRP4K, PRPF19, PRPF3, PRPF40A, PRPF6, PRPF8, PRXL2A, PSMA5, PSMA7, PSMB2, PSMC1, PSMC2, PSMC3, PSMC4, PSMC5, PSMC6,
PSMD1, PSMD11, PSMD12, PSMD13, PSMD2, PSMD3, PSMD6, PSTPIP2, PTBP1, PTBP2, PTBP3, PTPN11, PUF60, PUM1, PUM2, PURA, PUS1, PWP1, PYGB, PYGO2, RAB10, RAB1A, RAB7A, RACGAP1, RACK1,
RAD18, RAD21, RAD50, RAE1, RALY, RAN, RANBP2, RANGAP1, RAP2C, RAVER1, RBBP4, RBBP5, RBBP7, RBM10, RBM14, RBM15, RBM17, RBM39, RBM4, RBM45, RBM7, RBMX, RCOR1, RFC2, RFC3,
RFC4, RFC5, RFX1, RFX5, RIF1, RING1, RIOK1, RNF130, RNF17, RNF2, RNF20, RNF32-DT, RNF40, ROCK2, RPA1, RPL12, RPL13, RPL18, RPL19, RPL22, RPL23A, RPL24, RPL3, RPL31, RPL36,
RPL4, RPL7A, RPL8, RPLP0, RPS10, RPS11, RPS13, RPS14, RPS16, RPS18, RPS19, RPS2, RPS24, RPS25, RPS3, RPS6KA4, RPS6KB2, RPS7, RRAGA, RTCB, RTF1, RUVBL1, RUVBL2, RXRB, SARS1,
SART1, SCAF8, SCRIB, SCYL2, SEC22B, SEC23A, SEC23B, SEC24C, SEC31B, SEH1L, SENP3, SEPTIN7, SEPTIN9, SETX, SF3A1, SF3A2, SF3A3, SF3B1, SF3B2, SF3B3, SF3B4, SFI1, SFPQ, SHC1, SHMT2,
SHOC2, SHROOM3, SIN3A, SKIC2, SKIC3, SKIC8, SLC3A2, SMARCA2, SMARCA5, SMARCAD1, SMARCAL1, SMARCB1, SMARCC1, SMARCC2, SMARCD1, SMARCE1, SMC1A, SMC2, SMC3, SMC4, SMCHD1, SMN2, SNAPC4, SND1, SNRNP200,
SNRNP40, SNRNP70, SNRPA, SNRPA1, SNRPB2, SNRPD1, SNRPD3, SNRPE, SNUPN, SNW1, SNX12, SNX2, SOX2, SPEN, SPTAN1, SPTBN1, SQSTM1, SREK1, SRP19, SRP54, SRP68, SRP72, SRRM1, SRRM2, SRSF1,
SRSF11, SRSF2, SRSF3, SRSF4, SRSF5, SRSF6, SRSF7, SSBP1, SSUH2, STAB1, STAG1, STAG2, STAP1, STAT3, STK24, SUGT1, SUMO1, SUMO2, SUPT16H, SUPV3L1, SUV39H1, SYMPK, SYNCRIP, SYNE1, TAF12,
TAF15, TAF5L, TAF9, TAGLN2, TANC2, TAOK1, TARDBP, TBL1XR1, TCEA1, TCF4, TCP1, THAP1, THOC1, THOC2, THRAP3, TIAL1, TIMM44, TKT, TLN1, TLN2, TMED10, TMOD3, TMPO, TMX1, TNFAIP2,
TNPO1, TNPO2, TOMM20, TOX4, TPI1, TPM1, TPR, TPX2, TRAP1, TRIM21, TRIM25, TRIM28, TRIP12, TRIP13, TRMT1L, TRRAP, TRUB1, TSG101, TTK, TUBA1A, TUBA1B, TUBA1C, TUBA3C, TUBA3E, TUBA4A,
TUBB, TUBB1, TUBB2A, TUBB3, TUBB4B, TUBG1, TUBGCP2, TUBGCP3, TUBGCP4, TUFM, TWF1, TXN, U2AF1, U2AF2, U2SURP, UBA5, UBC, UBE2A, UBE2B, UBE2L3, UBE2M, UBE2N, UBE2Q1, UBE2S, UBL4A,
UBN1, UCHL5, UGDH, UMPS, UNC45A, UPF1, UPF2, URI1, USO1, USP10, USP24, USP39, USP48, VASP, VCL, VCP, VIM, VPS33A, VPS33B, VPS36, VPS45, VPS51, VRK1, WAPL, WDR1,
WDR18, WDR33, WDR5, WIZ, WRNIP1, WWC1, XPO5, XPO6, XRCC5, XRCC6, XRN2, YBX1, YBX3, YEATS4, YLPM1, YTHDC2, YWHAB, YWHAE, YWHAZ, YY1, ZBTB7C, ZC3HC1, ZNF326, ZNF638, ZNFX1
